Organism: Saccharomyces cerevisiae S288C
Source: Alliance of Genome Resources disease annotations
Evidence codes: IEA electronic annotation

Associated genes (9):
- BOR1 (Bor1p): marker via orthology, IEA based on Slc4a1 (Rno)
- SMF3 (putative divalent metal ion transporter SMF3): implicated via orthology, IEA based on smf-3 (Cel) | marker via orthology, IEA based on Slc11a2 (Rno)
- CCC2 (Cu(2+)-transporting P-type ATPase CCC2): marker via orthology, IEA based on Atp7a (Rno)
- VPS70 (putative zinc metalloprotease): marker via orthology, IEA based on TFRC (Hsa)
- ESA1 (NuA4 histone acetyltransferase complex catalytic subunit ESA1): marker via orthology, IEA based on Kat5 (Rno)
- SMF1 (divalent metal ion transporter SMF1): marker via orthology, IEA based on Slc11a2 (Rno) | implicated via orthology, IEA based on smf-3 (Cel)
- GLR1 (glutathione-disulfide reductase GLR1): marker via orthology, IEA based on GSR (Hsa)
- SMF2 (divalent metal ion transporter SMF2): marker via orthology, IEA based on Slc11a2 (Rno) | implicated via orthology, IEA based on smf-3 (Cel)
- TRE2 (putative zinc metalloprotease): marker via orthology, IEA based on TFRC (Hsa)

Disease: iron deficiency anemia
A microcytic anemia that is characterized by pallor, fatigue, lightheadedness, and weakness and has material basis in low total body iron causing impaired synthesis of red blood cells.
Identifier: DOID:11758
Synonyms: iron deficiency anemias
Parent terms: is a hypochromic microcytic anemia; is a iron metabolism disease; is a nutritional deficiency disease
